Organism: Sus scrofa
Source: Gene Ontology annotations
Aspect: molecular function
Evidence codes: IEA electronic annotation

Genes annotated directly: enables, IEA (4):
- PRKCA (protein kinase C alpha)
- PRKCB (protein kinase C beta)
- PRKCE (protein kinase C epsilon)
- PRKCG (protein kinase C gamma)

GO term: calcium,diacylglycerol-dependent serine/threonine kinase activity
Calcium-dependent catalysis of the reaction: ATP + a protein = ADP + a phosphoprotein. This reaction is activated in the presence of diacylglycerol and calcium.
Identifier: GO:0004698
Synonyms: calcium-dependent PKC activity; conventional protein kinase C activity
Parent terms: is a diacylglycerol-dependent serine/threonine kinase activity; is a calcium-dependent protein serine/threonine kinase activity
